proton-transporting ATP synthase complex assembly (GO:0043461)
Saccharomyces cerevisiae, YeastEnrichr library GO Biological Process 2018

Set type: genes annotated to a Gene Ontology biological process

Genes (11):
ATP18, INA17, INA22, ATP11, FMC1, OXA1, ATP10, ATP14, ATP12, ATP23, ATP25
